leg ventral compartment
Drosophila melanogaster, FlyBase phenotype annotations (phenotypic class, or the anatomical structure affected)

Parts of the adult leg which develop from the ventral compartment of the leg disc.

Identifier: FBbt:00111571
Parent terms: is a compartment; part of leg

Genes whose perturbation gives this phenotype (1):
- osa (osa): osa<308> (somatic clone) PMID:11124806
